Gene set: Graves Disease
Species: Homo sapiens
Database: Enrichr library GeDiPNet 2023
Set type: genes associated with a disease
Resource: http://gedipnet.bicnirrh.res.in/

Genes (61):
- TSBP1 (testis expressed basic protein 1)
- HLA-DRB9 (major histocompatibility complex, class II, DR beta 9 (pseudogene))
- GC (GC vitamin D binding protein)
- ARID5B (AT-rich interaction domain 5B)
- GPRASP3P1 (GPRASP3 pseudogene 1)
- DCHS2 (dachsous cadherin-related 2)
- CTLA4 (cytotoxic T-lymphocyte associated protein 4)
- C1QTNF6 (C1q and TNF related 6)
- RGS9 (regulator of G protein signaling 9)
- TSHR (thyroid stimulating hormone receptor)
- SLAMF6 (SLAM family member 6)
- PRICKLE1 (prickle planar cell polarity protein 1)
- CYP21A2 (cytochrome P450 family 21 subfamily A member 2)
- RNASET2 (ribonuclease T2)
- MMP20 (matrix metallopeptidase 20)
- POLR1HASP (POLR1H antisense, pseudogene)
- IFIH1 (interferon induced with helicase C domain 1)
- HLA-A (major histocompatibility complex, class I, A)
- PHLDB2 (pleckstrin homology like domain family B member 2)
- TAP2 (transporter 2, ATP binding cassette subfamily B member)
- LPP (LIM domain containing preferred translocation partner in lipoma)
- MMEL1 (membrane metalloendopeptidase like 1)
- RAC2 (Rac family small GTPase 2)
- HLA-B (major histocompatibility complex, class I, B)
- HLA-J (major histocompatibility complex, class I, J (pseudogene))
- CCHCR1 (coiled-coil alpha-helical rod protein 1)
- FCRL3 (Fc receptor like 3)
- CLCNKB (chloride voltage-gated channel Kb)
- PTPN22 (protein tyrosine phosphatase non-receptor type 22)
- TCF19 (transcription factor 19)
- ABO (ABO, alpha 1-3-N-acetylgalactosaminyltransferase and alpha 1-3-galactosyltransferase)
- SNHG32 (small nucleolar RNA host gene 32)
- IL2RA (interleukin 2 receptor subunit alpha)
- SLA (Src like adaptor)
- HCG22 (HLA complex group 22)
- NELFE (negative elongation factor complex member E)
- PSORS1C1 (psoriasis susceptibility 1 candidate 1)
- AAMDC (adipogenesis associated Mth938 domain containing)
- FCRL1 (Fc receptor like 1)
- TNF (tumor necrosis factor)
- DDX39B (DExD-box helicase 39B)
- MUC22 (mucin 22)
- BACH2 (BACH transcriptional regulator 2)
- SLC12A3 (solute carrier family 12 member 3)
- GABRA3 (gamma-aminobutyric acid type A receptor subunit alpha3)
- CDSN (corneodesmosin)
- TG (thyroglobulin)
- CEP43 (centrosomal protein 43)
- ATP6V1G2-DDX39B (ATP6V1G2-DDX39B readthrough (NMD candidate))
- ITPR3 (inositol 1,4,5-trisphosphate receptor type 3)
- MIR3681HG (MIR3681 host gene)
- VAV3 (vav guanine nucleotide exchange factor 3)
- SLC25A27 (solute carrier family 25 member 27)
- CEP128 (centrosomal protein 128)
- HLA-DPA2 (major histocompatibility complex, class II, DP alpha 2 (pseudogene))
- HCP5 (HLA complex P5)
- KCNJ18 (potassium inwardly rectifying channel subfamily J member 18)
- CACNA1S (calcium voltage-gated channel subunit alpha1 S)
- TSBP1-AS1 (TSBP1 and BTNL2 antisense RNA 1)
- B3GNT2 (UDP-GlcNAc:betaGal beta-1,3-N-acetylglucosaminyltransferase 2)
- MOG (myelin oligodendrocyte glycoprotein)
